Organism: Mus musculus (genes given as human orthologs)
Source: Harmonizome dataset Allen Brain Atlas Adult Mouse Brain Tissue Gene Expression Profiles
Set type: tissue
Association: gene-tissue associations by differential expression of gene across tissues
Measurement: gene expression by in situ hybridization

High expression (483):
GUCY2C LIX1 TMEM132C AWAT2 ANXA1 ALDH1A1 BLOC1S6 PUF60 CDC6 TP53I13 LBH EN1 HAUS6 KCND3 BUD23 DENND1B SLAIN2 SPEM1 FOXA1 PRDX2 ANKRD34B MPHOSPH9 FSCN3 KCNS3 ZBTB41
VMO1 RNF34 LOC100129520 SLC4A9 PMS1 TTC23L WASF3 CHRNB3 NTSR1 PAX5 PARM1 FCHSD1 MAGI3 TMOD2 SLC46A2 TIMM9 AGK GOLT1A CST3 VILL CACNA2D2 SYDE1 SLC10A4 SLC6A3 EFCAB5
LDOC1 CLEC4D FERMT2 PTPRU SLC7A6 MAGEH1 NTN1 NKAIN4 COLGALT2 HEXB RRAGA OSBPL11 AKR1B1 KLHL1 PTGER2 ISL2 GET3 MOAP1 RNF14 BRI3BP RAP1GAP2 CYP11A1 PTP4A2 PARD6A CNGB3
FGF3 SOX21 SLITRK4 ELAVL2 ARL6IP1 ATIC PITRM1 GIMAP6 TOR1AIP2 BEND5 ELOVL6 DDC ZDHHC2 VWCE XIAP SPN HOXC11 SPATS2L CLSTN3 C19orf38 SEC23A VASH2 ICAM4 SNU13 ATP6V1H
AHNAK BPIFB6 PWWP2B PXMP4 CYP2F1 LRFN3 AREG ZNF707 CTPS2 CFTR LRRC3B GOLT1B SPSB2 SFTPD THBS1 RBMS3 APBA1 UGT2A3 ALDH5A1 NDUFA5 BPNT1 GP6 TUBB2A TMEM65 GSDME
MOGS KIF3A NOX3 CAVIN3 TRIM39 ATP6V1G1 PDCD1 GPSM1 DNAAF11 IGSF10 IFFO2 LAMA5 OARD1 SYMPK EEF1E1 APOE PTGR2 LLPH TM9SF2 SMARCAL1 GABRP TMCO6 TAGLN3 PLCXD2 CPT1B
UBE3D RCCD1 DPM2 ZNF711 C14orf39 ALDH1L1 AP2S1 SLC7A2 PRAF2 WDR25 RBM17 GPR65 TRPC6 DECR1 BET1L INPP5D RTN4IP1 BPGM CHRM5 CHRNA4 ABCC12 CHRNA5 MOCS3 SLC6A16 BRIX1
ADCY7 DRD2 KLHDC9 CIT TAF1A AGPAT4 SCOC IFRD2 HINT3 LRRC69 LENG1 GFRA1 COPE HSDL1 PTTG1 MSH3 PDCD2L CNDP2 DPPA5 FMC1 SLC18A2 ATP5PD POFUT3 FOXF1 IGFALS
C10orf88 ETFDH ATAT1 SELENOO TAB3 ATG7 ATXN10 FAM184A CCDC63 SEMA6D SPATA19 DNAJA3 EIF3A CLTA FCRL5 NARF ZBTB25 ISG20 FRMD4B PXMP2 TIGAR SIMC1 UBE4A RFT1 PLPP5
NTMT1 CPNE1 NAV1 SNCAIP CADM2 CENATAC ENAM SERPINB2 GJD3 SPAG1 RETSAT PRICKLE3 CADPS2 KLHL7 AK1 RIT1 TIMCC IQCJ ZDHHC19 SNAPIN SGCA SET ST6GALNAC1 TRAPPC2L BNIP2
APEX1 SLC71A1 MTX1 VSX1 ATP5MJ CDV3 F13B LETM2 RHOA ARMC6 BTF3L4 PTP4A1 SOFU1 PBX3 OPA3 SEMA3F TRPA1 ARHGAP21 CCDC70 NOP14 RAB8A CAMSAP1 MVD PCNX3 MAGEB16
TGM1 PLA1A LETMD1 NDNF GSTO1 ICAM1 MAK16 SV2A NEUROG3 GPR158 RBM12 FNIP2 VAV2 TRIM17 TESPA1 SORD RRP12 TSKS UNC13C ABCA1 PIGN COASY RIDA COXFA4L2 N4BP3
CYBC1 SPATA33 SHD PABPC4L CSTPP1 FGL2 LDHC CTPS1 DYNLT1 FAM199X ENO3 FPGS IL31RA PPM1K SLC1A4 RANBP17 MRPL21 COL11A2 NUP42 METTL27 HMBOX1 TLE2 NRIP3 ZNF420 TTC12
SERPINE1 SREBF2 TSLIG3C YWHAB TNFRSF17 DDX56 FNDC3A RGP1 NKAIN3 PUM3 ASB11 MPV17L2 BORA UGDH PSMB7 TMEM242 OR4B1 LTB4R CEP170B ARID4A ADGRG2 NFX1 ALG8 DPYSL2 SURF6
ELP5 ABO TPD52L3 FAABTP UBE2I CFH GLTPD2 HDAC3 LIPT1 NPAS3 RAB3C WDR72 GCDH GPAA1 NAP1L5 MEA1 CMBL REEP4 ARL8A HSF2BP MGP P2RX3 ARRDC1 EIF3L TSPO2
C2orf76 CLCN6 CDS2 NDC1 ARSK GALNT5 C11orf86 NME1 VWC2L NDUFAB1 SRP14 ERAP1 KIN LMTK3 EDDM3B TSPAN6 CPXM2 CDCA7 ALDH1B1 LOC81691 NRAP PFN3 LSS OPN1LW MBD5
DSCC1 CCN1 EPS15 UBE2G2 CDH8 ADH5 OS9 RARS1 NDUFAF4 EIF2S3 TMC5 LRPPRC TMEM17 TFAP2C NKG7 SLC25A12 OR52B4 PALMD CCDC198 IL36R ZNF395 SHISAL2B IL13RA1 AGMAT FMO2
NXPH1 SLC27A3 KCNK5 OLFML3 EDN3 VAMP8 CHRNA3 LOC100129361 ARMCX2 NTF3 TNNI3K HEXA UMPS IGF2 MRPL51 FBXL4 L1CAM FGF21 TMEM38B ATP5MC3 IL2RA AP2M1 CIMIP5 INO80C ZNF296
IL7R TNN MYRF OSBP TMEM169 HOOK2 IRAK4 GLB1 GATAD2A PGLYRP1 COL24A1 PGD RPP30 GALK1 C19orf81 EDAR RPS6KA6 TMEM11 COQ5 COPS6 GNAT1 ELMOD1 PHKG2 SERINC3 CSHL1
CLSTN2 POU2F3 YTHDF3 EVL OAZ1 ETNK1 APOH FOXA2

Low expression (438):
TMEM114, DTWD1, DUSP18, FAM227A, WDR54, COL27A1, KCNK7, FRAS1, CNOT8, MRPL57, HSCB, WFIKKN1, SLC7A7, LBR, TMEM52, LOC102288414, CPA3, ACVR2A, UHRF2, PHF6, TOMM34, GCFC2, RFX3, PRSS21, GLIPR2,
CYB5R2, ID2, SHC4, FARP1, CRADD, TM2D2, SLX4IP, TNFAIP8, GALNT16, HSD17B14, TMEM44, LEFTY2, DNAL1, CLOCK, KRT84, SENP1, CAMK1G, BCORL1, CLEC4G, CDC26, CCDC57, TRIP6, GRM6, RELN, GOLGA7B,
TRIM71, IZUMO1, TCTN2, RSPO3, LCN10, HNRNPF, ACAP3, ZDHHC23, BICC1, SLC12A4, TBC1D21, DHX29, EEF2KMT, C6orf15, GPSM3, CENPH, ZDHHC21, IGFBP1, TRIM11, CCDC90B, MYO9B, SEC24D, CEP57, CBR4, NUDT22,
ORC2, RBFOX1, MAP3K5, SEMA3D, NPVF, OSBPL1A, MOV10L1, RBMX, ZFP90, G2E3, RALGAPB, PLIN1, NUP107, CKLF, GALC, MCM4, ZCCHC3, CCDC121, CFAP52, GAS2L3, DPY19L1, DDX6, FNDC3B, ZNF697, CDHR2,
DRC9, STOM, TEX22, DEFB116, PRKD1, ADTRP, JAK2, GPR35, LMX1A, PLK5, NDC80, TNIK, PPP1R15B, FJX1, B3GNT7, GSC2, RNFT1, PUS3, MPHOSPH10, C1QTNF9B, GDA, C7orf25, JPT2, FIBCD1, SMURF2,
ADCY8, TESK1, PKP2, STRA8, TAF12, USP36, GOLGA2, ABTB1, CEP20, TNS4, PCGF5, TRIO, STXBP5L, ZNF652, TCEANC, STYXL2, EGLN1, ADAM11, COX7A1, LOC730159, CASP16P, TNFSF15, C9orf40, FRRS1L, HOXD12,
HELZ, LSMEM1, ATG14, EBF1, ERBIN, TUBGCP4, ING2, XKR8, LRRTM1, GATC, RNF7, STRA13, THRB, MSRB3, PLA2G2F, EMC10, GNA14, RFC5, RPRM, ARHGAP20, FOXK1, GK, EMC2, IFT88, OVGP1,
SEPHS2, AXIN2, GTPBP1, POLR2G, TBK1, MXD3, RFX6, CYB5R4, FILIP1, PRDM10, GKN1, FBXO42, TG, DCSTAMP, AQR, CORO2B, IVNS1ABP, MGAT4B, PHF3, TDO2, MIER3, ZNF771, DBX2, COL23A1, LMNB1,
RNF212, TBX10, GPATCH2L, BTBD3, YIPF3, COL5A3, PPP3CA, TEX44, GPRC5A, CDK6, BIRC7, MPP7, CDCA8, IL20RA, KNL1, RNF19B, HENMT1, EIF4EBP3, COG4, C4orf17, CAPG, FXYD3, OXNAD1, INS, EXOC5,
RBM44, ELL2, DYNC2I1, RNF41, GON4L, FOXR1, ARHGAP32, BSND, ITPRIPL2, EP300, FAAH, PDP1, BHLHE40, IFIT2, PRX, TFAP2B, ZFX, UGT2B7, PNMA3, CFAP299, SMAGP, WRAP53, HS1BP3, ZBTB7C, KCP,
KLK10, NT5C, NPY2R, ISG20L2, DNAH9, NKAIN2, NUP153, CD72, MXD1, FMR1, SUSD6, FCGR1A, CHP2, GIPR, SPIB, CHIT1, ZFP41, GRIA3, HOXB3, SLC9A4, ARK2N, HYAL2, SUMO3, PTPN3, UBL4A,
ODF2, GDPD5, TLE4, PRKX, S100A13, LIPT2, VPS26C, C2orf69, C19orf67, INTS15, TRIM8, SPATA13, CDHR4, GSTM2, DMRTB1, OPCML, MTPN, TEX28, ZIC3, PEX11A, ADGRG4, SERGEF, CSPP1, KMT2C, ACIN1,
C1orf146, GREB1L, MBD2, RBM15, TMED5, DISP3, DLG5, MYO1E, CUZD1, STIM2, HIF1AN, CHAC2, WDR38, NUMB, NRCAM, TNFSF8, PALM3, EGR4, NPR1, CXCL6, TUBGCP6, CIB4, HEBP2, RMND5B, DUSP4,
BOC, ZNF865, RMDN3, PRPF38B, TIAM1, CNKSR2, SLCO6A1, ARID5A, MSGN1, TTLL8, SLURP1, MIDN, SH3RF3, SLTM, TUBGCP2, VEGFC, STX11, PTPRR, ADAMTS15, RAPGEF2, SH3PXD2A, ASXL3, ZNF148, ZNF251, TNFSF18,
CYRIB, ANKRD35, NEK3, RHOT1, C4orf36, TAF9B, FAM227B, SH2D6, SHANK2, H1-3, NAA20, OTC, PPIL1, IL6R, USP46, PPARGC1B, SLC71A2, C11orf96, RAPGEF4, ITGA6, ZNF804A, PEX11B, STK32B, ZNF445, ARPP21,
CDHR1, UTP25, AR, TOR1A, RGS4, ARL11, SLC35D1, PIGM, PKP3, SLC5A9, CXCR4, MIXL1, SLC40A1, SCRN3, SALL3, ARHGAP42, ZFP2, HIVEP3, KCTD20, ZNF729, TBC1D2B, IL21R, SPAG6, GRM4, CRIM1,
SNRNP200, PCDHGA2, CACNA2D4, MTRF1L, SF3B1, CDH1, GARIN1B, SPHK2, SH3RF1, RSPH6A, MINDY1, PRKCQ, KIAA0825, PTK6, PNLIPRP2, HEMGN, HSF1, GEMIN7, C21orf91, ZC3H11A, TMEM109, IRF4, PPP1R9A, C1orf115, MED10,
POLQ, PAG1, SKA1, MAP3K19, SPOCK1, SPINK8, OMD, LAYN, INTS11, LY96, SPATA20, WASF1, OTOG

Gene set: m2 part of substantia nigra compacta
